Curated gene-disease associations, Comparative Toxicogenomics Database
Organism: Homo sapiens

Lymphohistiocytosis, Hemophagocytic: HAVCR2 (PMID 30374066)
Lymphoma, AIDS-Related: CSF2 (PMID 7680712, 9817281); CSF3 (PMID 12176798)
Lymphoma, B-Cell, Marginal Zone: BCL10 (OMIM 137245)
Lymphoma, Extranodal NK-T-Cell: CFLAR (PMID 15924153); JAK3 (PMID 22705984, 23689514); STAT5B (PMID 29200404)
Lymphomatoid Papulosis: FAS (PMID 11594583); TGFB1 (PMID 11594583); TNFSF8 (PMID 11594583)
Lymphoproliferative Syndrome, Ebv-Associated, Autosomal, 1: ITK (OMIM 613011)
Lymphoproliferative Syndrome, X-Linked, 2: XIAP (OMIM 300635)
Lynch Syndrome II: MLH1 (PMID 25077178)
Lynch syndrome I (site-specific colonic cancer): EPCAM (PMID 19098912); MSH2 (PMID 19098912); PMS1 (OMIM 120435)
Lysinuric Protein Intolerance: SLC7A7 (OMIM 222700)
MACROCEPHALY, DYSMORPHIC FACIES, AND PSYCHOMOTOR RETARDATION: HERC1 (OMIM 617011)
MACULAR DEGENERATION, AGE-RELATED, 12: CX3CR1 (OMIM 613784)
MACULAR DEGENERATION, AGE-RELATED, 13: CFI (OMIM 615439)
MACULAR DEGENERATION, AGE-RELATED, 14: C2 (OMIM 615489); CFB (OMIM 615489)
MACULAR DEGENERATION, AGE-RELATED, 15: C9 (OMIM 615591)
MACULAR DEGENERATION, AGE-RELATED, 5: ERCC6 (OMIM 613761)
MACULAR DEGENERATION, AGE-RELATED, 8: ARMS2 (OMIM 613778)
MACULAR DEGENERATION, ATROPHIC, X-LINKED: RPGR (OMIM 300834)
MACULAR DEGENERATION, EARLY-ONSET: FBN2 (OMIM 616118)
MACULAR DYSTROPHY WITH CENTRAL CONE INVOLVEMENT: MFSD8 (OMIM 616170)
MANDIBULAR HYPOPLASIA, DEAFNESS, PROGEROID FEATURES, AND LIPODYSTROPHY SYNDROME: POLD1 (OMIM 615381)
MANDIBULOFACIAL DYSOSTOSIS WITH ALOPECIA: EDNRA (OMIM 616367)
MANDIBULOFACIAL DYSOSTOSIS, GUION-ALMEIDA TYPE: EFTUD2 (OMIM 610536)
MARFANOID-PROGEROID-LIPODYSTROPHY SYNDROME: FBN1 (OMIM 616914)
MASA (Mental Retardation, Aphasia, Shuffling Gait, Adducted Thumbs) Syndrome: L1CAM (PMID 7920659, 7920660)
MASP2 Deficiency: MASP2 (OMIM 613791)
MASS syndrome: FBN1 (OMIM 604308)
MAST Syndrome: SPG21 (OMIM 248900)
MATURITY-ONSET DIABETES OF THE YOUNG, TYPE 1: HNF4A (OMIM 125850)
MATURITY-ONSET DIABETES OF THE YOUNG, TYPE 10: INS (OMIM 613370)
MATURITY-ONSET DIABETES OF THE YOUNG, TYPE 11: BLK (OMIM 613375)
MATURITY-ONSET DIABETES OF THE YOUNG, TYPE 13: KCNJ11 (OMIM 616329)
MATURITY-ONSET DIABETES OF THE YOUNG, TYPE 14: APPL1 (OMIM 616511)
MEESTER-LOEYS SYNDROME: BGN (OMIM 300989)
MEGALENCEPHALIC LEUKOENCEPHALOPATHY WITH SUBCORTICAL CYSTS 2B, REMITTING, WITH OR WITHOUT IMPAIRED INTELLECTUAL DEVELOPMENT: HEPACAM (OMIM 613926)
MEHMO syndrome: EIF2S3 (OMIM 300148)
MEND SYNDROME: EBP (OMIM 300960)
METHYLMALONIC ACIDURIA AND HOMOCYSTINURIA, cblJ TYPE: ABCD4 (OMIM 614857)
METHYLMALONIC ACIDURIA, TRANSIENT, DUE TO TRANSCOBALAMIN RECEPTOR DEFECT: CD320 (OMIM 613646)
MICROCEPHALY 10, PRIMARY, AUTOSOMAL RECESSIVE: ZNF335 (OMIM 615095)
